# add2

Organism: Homo sapiens
Source: Harmonizome dataset GeneRIF Biological Term Annotations
Set type: biological term
Association: gene-biological term associations from literature-supported statements describing functions of genes
Measurement: association by literature curation

adducin 2 (beta). Adducins are heteromeric proteins composed of different subunits referred to as adducin alpha, beta and gamma. The three subunits are encoded by distinct genes and belong to a family of membrane skeletal proteins involved in the assembly of spectrin-actin network in erythrocytes and at sites of cell-cell contact in epithelial tissues. While adducins alpha and gamma are ubiquitously expressed, the expression of adducin beta is restricted to brain and hematopoietic tissues. Adducin, originally purified from human erythrocytes, was found to be a heterodimer of adducins alpha and beta. Polymorphisms resulting in amino acid substitutions in these two subunits have been associated with the regulation of blood pressure in an animal model of hypertension. Heterodimers consisting of alpha and gamma subunits have also been described. Structurally, each subunit is comprised of two distinct domains. The amino-terminal region is protease resistant and globular in shape, while the carboxy-terminal region is protease sensitive. The latter contains multiple phosphorylation sites for protein kinase C, the binding site for calmodulin, and is required for association with spectrin and actin. Alternatively spliced transcript variants have been described. [provided by RefSeq, Jun 2010] (NCBI Entrez Gene Database, 119)

Genes (2):
ADD3 ADD2
